MGST3
Homo sapiens, miEAA, NPInter precursor

microRNAs (3):
hsa-mir-320a, hsa-mir-29c, hsa-mir-107
